RNA processing variant
Caenorhabditis elegans, WormBase phenotype annotations

Variations in the processes involved in the conversion of one or more primary RNA transcripts into one or more mature RNA molecules compared to control.

Identifier: WBPhenotype:0000028
Parent terms: is a RNA expression variant
Child terms with annotated genes: mRNA surveillance defective (115); alternative splicing variant (20); RNA degradation variant (7); mRNA splicing variant (8); dsRNA processing defective (3); pre miRNA processing defective (4)

Genes whose perturbation gives this phenotype (13):
- cids-1 (CID domain-containing protein 1): (allele) WBPaper00032289
- rpoa-2 (DNA-directed RNA polymerase I subunit RPA2 homolog): (allele) WBPaper00044530
- Y48B6A.25 (ncRNA): (RNAi) WBPaper00035168
- pro-2 (Nucleolar complex protein 2 homolog): (allele) WBPaper00044530
- rde-8 (RNase NYN domain-containing protein): (allele) WBPaper00046393
- rsp-6 (putative splicing factor, arginine/serine-rich 6): (allele) WBPaper00032289
- rbd-1 (RRM domain-containing protein): (RNAi) WBPaper00006468
- adr-2 (Double-stranded RNA-specific adenosine deaminase adr-2): (allele) WBPaper00045975
- tut-1 (Cytoplasmic tRNA 2-thiolation protein 1): (allele) WBPaper00033042
- cids-2 (CID domain-containing protein): (allele) WBPaper00032289
- rde-3 (PAP-associated domain-containing protein): (allele) WBPaper00051363
- xrn-2 (5'-3' exoribonuclease 2 homolog): (RNAi) WBPaper00035168
- pos-1 (RNA-binding protein pos-1): (RNAi) WBPaper00051363

Further genes annotated to more specific terms (150):
acdh-4, adsl-1, alg-1, alg-2, asd-2, B0250.19, B0250.7, B0280.9, byn-1, C17D12.20, C23G10.2, C25A1.16, C48B6.2, cars-1, ced-9, ctps-1, cyn-12, daf-12, dhcr-7, E02H1.1, eat-6, egl-45, eif-1, eif-1.A, emb-9,
exos-3, exos-7, F10E9.4, F10E9.5, F26E4.4, F27C1.3, F31D4.2, F42C5.9, F54E7.10, F54E7.11, F56F4.t1, F57B10.8, fat-7, fath-1, garr-1, glp-4, H06I04.3, hrpf-1, ire-1, K01A6.4, K12H4.3, let-611, let-711, let-716, mbl-1,
mec-8, mett-10, mex-5, mex-6, mfap-1, mlt-10, nbs-1, ncbp-1, nol-16, nola-3, nst-1, par-1, pbs-2, pdcd-2, pelo-1, pept-1, pept-3, pigb-1, popl-1, pqn-41, prp-38, prp-8, R10H10.7, rha-2, rpac-19,
rpac-40, rpc-2, rpl-17, rpl-18, rpl-23, rpl-36A, rpl-37.1, rpl-37.2, rpl-5, rpl-7A, rpl-8, rpl-9, rplp-0, rpoa-12, rps-12, rps-15A, rps-17, rps-2, rps-21, rps-24, rps-28, rps-5, rrp-8, rrsr-1, ruvb-1,
ruvb-2, sars-2, sfa-1, sftb-1, skih-2, sknr-1, smg-1, smg-2, smg-3, smg-4, smg-5, smg-6, smg-8, smgl-1, smgl-2, smn-1, snrp-3, spcs-1, spn-4, sup-12, T07A9.14, T07D3.10, T07D3.11, T14B4.19, T25G3.3,
tag-151, tos-1, trd-1, tsr-1, uaf-1, uaf-2, ubc-7, unc-75, unc-93, utp-14, vha-17, vps-36, xbp-1, xrn-1, Y116A8C.50, Y24D9A.10, Y24D9A.9, Y44F5A.1, Y45F10D.7, Y49F6B.2, Y61A9LA.10, Y75B8A.7, Y77E11A.7, Y92H12BL.1, ZK1127.4
